# vernakalant

Organism: Homo sapiens
Source: DrugCentral

Targets (4):
- KCNA5 (potassium voltage-gated channel subfamily A member 5): blocker; mechanism of action; pIC50 4.875; ion channel
- KCND2 (potassium voltage-gated channel subfamily D member 2): pIC50 4.3; ion channel
- KCNH2 (potassium voltage-gated channel subfamily H member 2): pIC50 5.16; ion channel
- SCN5A (sodium voltage-gated channel alpha subunit 5): pIC50 4.73; ion channel
